# negative regulation of nitric oxide mediated signal transduction

Organism: Homo sapiens
Source: miEAA, miRPathDB GO Biological process mature

microRNAs (1):
- hsa-miR-1-3p
